Organism: Homo sapiens
Source: Enrichr library Rare Diseases AutoRIF Gene Lists
Set type: genes associated with a disease
Resource: https://amp.pharm.mssm.edu/geneshot/

Genes (43):
- ACADVL (acyl-CoA dehydrogenase very long chain)
- BCL2 (BCL2 apoptosis regulator)
- BCR (BCR activator of RhoGEF and GTPase)
- C2 (complement C2)
- C5 (complement C5)
- C6 (complement C6)
- CAD (carbamoyl-phosphate synthetase 2, aspartate transcarbamylase, and dihydroorotase)
- CARS1 (cysteinyl-tRNA synthetase 1)
- CD46 (CD46 molecule)
- CPT2 (carnitine palmitoyltransferase 2)
- CYP2E1 (cytochrome P450 family 2 subfamily E member 1)
- CYP4B1 (cytochrome P450 family 4 subfamily B member 1)
- DMPK (DM1 protein kinase)
- EBP (EBP cholestenol delta-isomerase)
- ENDOU (endonuclease, poly(U) specific)
- ETFDH (electron transfer flavoprotein dehydrogenase)
- FGF21 (fibroblast growth factor 21)
- GDF15 (growth differentiation factor 15)
- IFT81 (intraflagellar transport 81)
- LCT (lactase)
- MADD (MAP kinase activating death domain)
- NDUFA2 (NADH:ubiquinone oxidoreductase subunit A2)
- NF1 (neurofibromin 1)
- OTC (ornithine transcarbamylase)
- PDC (phosducin)
- PDK2 (pyruvate dehydrogenase kinase 2)
- PDK4 (pyruvate dehydrogenase kinase 4)
- POMC (proopiomelanocortin)
- SACS (sacsin molecular chaperone)
- SCD (stearoyl-CoA desaturase)
- SLC22A16 (solute carrier family 22 member 16)
- SLC22A2 (solute carrier family 22 member 2)
- SLC22A4 (solute carrier family 22 member 4)
- SLC22A5 (solute carrier family 22 member 5)
- SLC25A13 (solute carrier family 25 member 13)
- SLC25A20 (solute carrier family 25 member 20)
- SLC6A14 (solute carrier family 6 member 14)
- TAT (tyrosine aminotransferase)
- TF (transferrin)
- TMLHE (trimethyllysine hydroxylase, epsilon)
- TNF (tumor necrosis factor)
- TPM3 (tropomyosin 3)
- UCP1 (uncoupling protein 1)

Gene set: Carnitine transporter deficiency
